# Childhood encephalopathy due to thiamine pyrophosphokinase deficiency

Organism: Homo sapiens
Source: Orphanet rare diseases and associated genes

Childhood encephalopathy due to thiamine pyrophosphokinase deficiency is a rare inborn error of metabolism disorder characterized by early-onset, acute, encephalopathic episodes (frequently triggered by viral infections), associated with lactic acidosis and alpha-ketoglutaric aciduria, which typically manifest with variable degrees of ataxia, generalized developmental regression (which deteriorates with each episode) and dystonia. Other manifestations include spasticity, seizures, truncal hypotonia, limb hypertonia, brisk tendon reflexes and reversible coma.

Associated genes (1):
- TPK1 (thiamin pyrophosphokinase 1): disease-causing germline mutation(s) (loss of function), PMID:22152682

Identifier: ORPHA:293955
Parent terms: is a Disorder of thiamine metabolism and transport; is a Neurometabolic disease
